Organism: Gallus gallus
Source: Gene Ontology annotations
Aspect: cellular component
Evidence codes: IEA electronic annotation; TAS traceable author statement

Genes annotated directly (2):
- ADAM8 (ADAM metallopeptidase domain 8): located in, IEA
- OVAL (ovalbumin (SERPINB14)): located in, TAS

Further genes annotated to more specific terms (2):
LAMP1, MPEG1

GO term: phagolysosome
A membrane-bounded intracellular vesicle formed by maturation of an early phagosome following the ingestion of particulate material by phagocytosis; during maturation, phagosomes acquire markers of late endosomes and lysosomes.
Identifier: GO:0032010
Parent terms: is a secondary lysosome; is a phagocytic vesicle
Child terms with annotated genes: phagolysosome membrane (2)
